# Tubulin folding cofactor complex

Organism: Homo sapiens
Source: Enrichr library Jensen COMPARTMENTS
Set type: proteins located in a subcellular compartment
Resource: http://compartments.jensenlab.org/

Genes (17):
TSG101, TBCB, STMN1, TBCE, GTPBP4, ASPSCR1, TCP1, CCL19, TUB, TBCD, ARL2, CLIP1, RAC2, TBCC, WDTC1, TBCA, ARL3
